Organism: Homo sapiens
Source: Gene Ontology annotations
Aspect: cellular component
Evidence codes: IBA biological aspect of ancestor; IEA electronic annotation; IPI physical interaction

Genes annotated directly (5):
- CCNC (cyclin C): part of, IPI PMID:19047373; IEA
- CDK19 (cyclin dependent kinase 19): part of, IBA
- CDK8 (cyclin dependent kinase 8): part of, IPI PMID:19047373; IBA
- MED12 (mediator complex subunit 12): part of, IPI PMID:19047373
- MED13 (mediator complex subunit 13): part of, IPI PMID:19047373

GO term: CKM complex
Cyclin-dependent kinase complex which reversibly associates with the Mediator complex. In Saccharomyces cerevisiae it consists of SSN2, SSN3, SSN8 and SRB8.
Identifier: GO:1990508
Synonyms: CDK8 kinase module; SRB8-SRB11 complex; SRB8/9/10/11 complex
Parent terms: is a nuclear cyclin-dependent protein kinase holoenzyme complex
